PMC3337981 F8
Homo sapiens, Enrichr library PFOCR Pathways 2023

Study: PMC3337981
Set type: genes read from a pathway figure of a published paper
Resource: https://pfocr.wikipathways.org/

Genes (13):
- AICDA (activation induced cytidine deaminase)
- BCL10 (BCL10 immune signaling adaptor)
- BCR (BCR activator of RhoGEF and GTPase)
- CD40 (CD40 molecule)
- MALT1 (MALT1 paracaspase)
- MYD88 (MYD88 innate immune signal transduction adaptor)
- NFKB2 (nuclear factor kappa B subunit 2)
- RELB (RELB proto-oncogene, NF-kB subunit)
- TLR4 (toll like receptor 4)
- TLR7 (toll like receptor 7)
- TRAF2 (TNF receptor associated factor 2)
- TRAF3 (TNF receptor associated factor 3)
- TRAF6 (TNF receptor associated factor 6)
